BUD13
Homo sapiens, Enrichr library BioPlex 2017

Set type: proteins that physically interact with the named protein or belong to its complex
Resource: http://bioplex.hms.harvard.edu/

Genes (15):
CDX1 GPATCH4 GPKOW H1-6 NIFK NOL12 PDGFB RBM4 RPL14 RPL18 RPL37A RPS14 WDR46 ZNF2 ZNF512
